Organism: Aspergillus nidulans FGSC A4
Source: Gene Ontology annotations
Aspect: molecular function
Evidence codes: IEA electronic annotation

Genes annotated directly (1):
- ANIA_03708 (HIT family protein): enables, IEA

GO term: adenosine 5'-monophosphoramidase activity
Catalysis of the reaction: adenosine 5'-monophosphoramidate + H2O = AMP + NH4+. Other substrates include AMP-morpholidate, AMP-N-alanine methyl ester and AMP-alpha-acetyl lysine methyl ester.
Identifier: GO:0043530
Synonyms: adenosine 5' monophosphoramidase activity; adenosine 5'-monophosphoramidate hydrolase activity
Parent terms: is a hydrolase activity, acting on carbon-nitrogen (but not peptide) bonds, in linear amides
